phospholipase C-activating G protein-coupled glutamate receptor signaling pathway
Gallus gallus, Gene Ontology annotations

A phospholipase C-activating G protein-coupled receptor signaling pathway initiated by glutamate binding to its receptor on the surface of a target cell, and ending with the regulation of a downstream cellular process, e.g. transcription.

Identifier: GO:0007206
Parent terms: is a phospholipase C-activating G protein-coupled receptor signaling pathway; is a G protein-coupled glutamate receptor signaling pathway
Aspect: biological process
Evidence codes: IEA electronic annotation

Genes annotated directly (2):
- GRM1 (glutamate metabotropic receptor 1): involved in, IEA
- GRM5 (glutamate receptor, metabotropic 5): involved in, IEA
